fewer sex myoblasts
Caenorhabditis elegans, WormBase phenotype annotations

Animals produce a reduced number of sex myoblasts compared to controls.

Identifier: WBPhenotype:0002191
Parent terms: is a cell number decreased

Genes whose perturbation gives this phenotype (2):
- lit-1 (Serine/threonine kinase NLK): (RNAi) WBPaper00033137
- pop-1 (Protein pop-1): (RNAi) WBPaper00033137
